immature loop of Henle descending limb
Mus musculus, Alliance of Genome Resources curated wild-type expression

Identifier: EMAPA:35427
Parent terms: part of immature loop of Henle
Aspect: anatomical structure

Genes expressed here (2):
- Aqp1 (aquaporin 1): (TS23, immunohistochemistry) PMID:18618131
- Spp1 (secreted phosphoprotein 1): (TS23, RNA in situ) PMID:18618131
